# Elevated expression in Prostatic hillock cells (cell type)

Organism: Homo sapiens
Source: Human Protein Atlas

Genes (214):
- ACER2: (cell type enhanced, 331.2 nCPM)
- ADGRF1: (cell type enhanced, 276.4 nCPM)
- AHR: (cell type enhanced, 67.5 nCPM)
- AKR1C2: (cell type enhanced, 277.0 nCPM)
- ANKRD18B: (cell type enhanced, 24.9 nCPM)
- ANKRD65: (cell type enhanced, 45.3 nCPM)
- ANXA8: (cell type enhanced, 35.9 nCPM)
- APOL1: (cell type enhanced, 153.4 nCPM)
- APOL4 (apolipoprotein L4): (cell type enhanced, 19.1 nCPM)
- AQP3: (cell type enhanced, 1115.0 nCPM)
- ARAP3 (ArfGAP with RhoGAP domain, ankyrin repeat and PH domain 3): (cell type enhanced, 30.0 nCPM)
- ARTN: (cell type enhanced, 5.7 nCPM)
- ASS1 (argininosuccinate synthase 1): (cell type enhanced, 398.8 nCPM)
- ASTL: (cell type enhanced, 27.0 nCPM)
- ATP8B1: (cell type enhanced, 589.2 nCPM)
- B3GNT3: (cell type enhanced, 60.4 nCPM)
- BBLN: (cell type enhanced, 609.3 nCPM)
- BCAS1: (cell type enhanced, 316.5 nCPM)
- BHLHE40: (cell type enhanced, 484.0 nCPM)
- CBLC: (cell type enhanced, 78.3 nCPM)
- CCDC60 (coiled-coil domain containing 60): (cell type enhanced, 93.2 nCPM)
- CDC42EP5: (cell type enhanced, 12.4 nCPM)
- CDH26: (cell type enhanced, 72.7 nCPM)
- CHST9: (cell type enhanced, 455.5 nCPM)
- CLCA2: (cell type enhanced, 155.5 nCPM)
- CLDN8: (cell type enhanced, 33.2 nCPM)
- CLMB: (cell type enhanced, 137.3 nCPM)
- COL4A5: (cell type enhanced, 539.8 nCPM)
- COL4A6: (cell type enhanced, 131.1 nCPM)
- CORO2A: (cell type enhanced, 217.6 nCPM)
- CPA6 (carboxypeptidase A6): (cell type enhanced, 1177.7 nCPM)
- CROT: (cell type enhanced, 181.5 nCPM)
- CRYBG2: (cell type enhanced, 68.2 nCPM)
- CTSD: (cell type enhanced, 13.6 nCPM)
- CXCL6: (cell type enhanced, 45.6 nCPM)
- CYP27C1: (cell type enhanced, 15.5 nCPM)
- CYP2W1: (cell type enhanced, 13.8 nCPM)
- CYP4B1: (cell type enhanced, 214.3 nCPM)
- CYP4F11: (cell type enhanced, 24.2 nCPM)
- CYP4F12: (cell type enhanced, 95.5 nCPM)
- CYP4F22: (cell type enhanced, 19.0 nCPM)
- CYP4F8: (cell type enhanced, 5.4 nCPM)
- CYP4Z1: (cell type enhanced, 13.0 nCPM)
- DDIT4: (cell type enhanced, 1045.8 nCPM)
- DGKA: (cell type enhanced, 84.8 nCPM)
- DHRS3: (cell type enhanced, 644.6 nCPM)
- DSC3: (cell type enhanced, 147.8 nCPM)
- DSG4: (cell type enhanced, 2.9 nCPM)
- DTX4 (deltex E3 ubiquitin ligase 4): (cell type enhanced, 42.9 nCPM)
- DUOXA1: (cell type enhanced, 69.8 nCPM)
- EDAR: (cell type enhanced, 28.0 nCPM)
- EDN2: (cell type enhanced, 152.9 nCPM)
- EHF: (cell type enhanced, 805.0 nCPM)
- ELF3: (cell type enhanced, 1267.1 nCPM)
- ENSG00000250644: (cell type enhanced, 1.9 nCPM)
- ENSG00000273088: (cell type enhanced, 11.7 nCPM)
- ENSG00000285304: (cell type enhanced, 1.3 nCPM)
- EPHA2: (cell type enhanced, 217.5 nCPM)
- ERN2: (cell type enhanced, 118.4 nCPM)
- ETV3L (ETS variant transcription factor 3 like): (cell type enhanced, 1.5 nCPM)
- EYA2: (cell type enhanced, 649.3 nCPM)
- FA2H: (cell type enhanced, 353.2 nCPM)
- FAT2: (cell type enhanced, 85.1 nCPM)
- FBP1 (fructose-bisphosphatase 1): (cell type enhanced, 169.4 nCPM)
- FGFR3: (cell type enhanced, 92.4 nCPM)
- FOXA1: (cell type enhanced, 102.3 nCPM)
- FOXN1 (forkhead box N1): (cell type enhanced, 18.4 nCPM)
- FOXQ1: (cell type enhanced, 165.0 nCPM)
- FRMD6: (cell type enhanced, 406.9 nCPM)
- FSTL4: (cell type enhanced, 158.6 nCPM)
- GABRE: (cell type enhanced, 89.4 nCPM)
- GABRP: (cell type enhanced, 129.2 nCPM)
- GATA2: (cell type enhanced, 124.9 nCPM)
- GCLC: (cell type enhanced, 342.1 nCPM)
- GDF15: (cell type enhanced, 1217.5 nCPM)
- GGT6 (gamma-glutamyltransferase 6): (cell type enhanced, 85.9 nCPM)
- GM2A: (cell type enhanced, 92.4 nCPM)
- GPRC5A: (cell type enhanced, 802.3 nCPM)
- GPX2: (cell type enhanced, 994.0 nCPM)
- GRB7: (cell type enhanced, 132.1 nCPM)
- GRHL1: (cell type enhanced, 213.4 nCPM)
- H2BC18: (cell type enhanced, 64.3 nCPM)
- H2BC5: (cell type enhanced, 202.2 nCPM)
- H2BC6: (cell type enhanced, 35.0 nCPM)
- HAS2: (cell type enhanced, 24.6 nCPM)
- HES1: (cell type enhanced, 1245.6 nCPM)
- HOXA10: (cell type enhanced, 1.2 nCPM)
- HOXA11: (cell type enhanced, 12.5 nCPM)
- HOXA13: (cell type enhanced, 44.9 nCPM)
- HOXA6: (cell type enhanced, 1.6 nCPM)
- HOXA9: (cell type enhanced, 34.7 nCPM)
- HOXD10: (cell type enhanced, 33.4 nCPM)
- HOXD11: (cell type enhanced, 6.0 nCPM)
- HOXD13: (cell type enhanced, 8.5 nCPM)
- HPGD: (cell type enhanced, 401.8 nCPM)
- HSD17B13: (cell type enhanced, 18.8 nCPM)
- ID1: (cell type enhanced, 1926.8 nCPM)
- IKZF2: (cell type enhanced, 259.2 nCPM)
- IL1RAPL2: (cell type enhanced, 202.6 nCPM)
- INAVA: (cell type enhanced, 96.9 nCPM)
- ISL2: (cell type enhanced, 6.0 nCPM)
- ITPKC: (cell type enhanced, 473.9 nCPM)
- LAMA5: (cell type enhanced, 127.0 nCPM)
- LAMB3: (cell type enhanced, 236.4 nCPM)
- LIPH: (cell type enhanced, 320.9 nCPM)
- LPA: (cell type enhanced, 18.7 nCPM)
- LPAR3: (cell type enhanced, 49.3 nCPM)
- LPCAT4: (cell type enhanced, 112.8 nCPM)
- LRG1: (cell type enhanced, 1.3 nCPM)
- LRRC8A: (cell type enhanced, 215.6 nCPM)
- LYPD6B: (cell type enhanced, 283.4 nCPM)
- MALL (mal, T cell differentiation protein like): (cell type enhanced, 19.7 nCPM)
- MMP13 (matrix metallopeptidase 13): (cell type enhanced, 1.6 nCPM)
- MPPED2: (cell type enhanced, 398.1 nCPM)
- MUC20: (cell type enhanced, 7.9 nCPM)
- MUC4 (mucin 4, cell surface associated): (cell type enhanced, 8.9 nCPM)
- MYCL: (cell type enhanced, 40.7 nCPM)
- MYOF: (cell type enhanced, 676.7 nCPM)
- NDRG1: (cell type enhanced, 518.4 nCPM)
- NECTIN1: (cell type enhanced, 203.1 nCPM)
- NECTIN4: (cell type enhanced, 174.2 nCPM)
- NIPAL4: (cell type enhanced, 15.2 nCPM)
- NLGN4Y: (cell type enhanced, 230.9 nCPM)
- NRARP: (cell type enhanced, 156.6 nCPM)
- NYNRIN (NYN domain and retroviral integrase containing): (cell type enhanced, 29.2 nCPM)
- OLFM4: (cell type enhanced, 1459.4 nCPM)
- OR6C2: (cell type enhanced, 1.2 nCPM)
- PADI3: (group enriched, 8.6 nCPM)
- PCDH7: (cell type enhanced, 738.5 nCPM)
- PCP4L1: (cell type enhanced, 45.5 nCPM)
- PIGZ: (cell type enhanced, 100.6 nCPM)
- PLAT: (cell type enhanced, 476.0 nCPM)
- PLCD3: (cell type enhanced, 58.9 nCPM)
- PLEKHH3: (cell type enhanced, 95.2 nCPM)
- PLEKHN1: (cell type enhanced, 46.2 nCPM)
- POF1B: (cell type enhanced, 141.7 nCPM)
- PPARG: (cell type enhanced, 990.2 nCPM)
- PPP1R13L: (cell type enhanced, 155.7 nCPM)
- PPP1R1B: (cell type enhanced, 194.0 nCPM)
- PPP1R37: (cell type enhanced, 1.9 nCPM)
- PRAC2: (cell type enhanced, 11.1 nCPM)
- PROM2: (cell type enhanced, 106.4 nCPM)
- RAB15: (cell type enhanced, 45.3 nCPM)
- RAPGEFL1: (cell type enhanced, 238.5 nCPM)
- RARG: (cell type enhanced, 88.6 nCPM)
- RASSF6 (Ras association domain family member 6): (cell type enhanced, 246.1 nCPM)
- RHBDL2: (cell type enhanced, 109.3 nCPM)
- RIPK4: (cell type enhanced, 84.8 nCPM)
- RNF39: (cell type enhanced, 1.2 nCPM)
- RUFY4: (cell type enhanced, 7.9 nCPM)
- S100P: (cell type enhanced, 2245.5 nCPM)
- S1PR5: (cell type enhanced, 11.4 nCPM)
- SCN11A: (cell type enhanced, 35.6 nCPM)
- SCUBE2: (cell type enhanced, 93.9 nCPM)
- SDC1: (cell type enhanced, 483.8 nCPM)
- SEMA3F: (cell type enhanced, 123.0 nCPM)
- SEMA4B: (cell type enhanced, 284.8 nCPM)
- SEMG1: (cell type enhanced, 3.1 nCPM)
- SERPINB11: (cell type enhanced, 62.4 nCPM)
- SHH: (cell type enhanced, 46.6 nCPM)
- SHROOM1 (shroom family member 1): (cell type enhanced, 85.4 nCPM)
- SLC14A1: (cell type enhanced, 324.8 nCPM)
- SLC1A5: (cell type enhanced, 188.0 nCPM)
- SLC20A1 (solute carrier family 20 member 1): (cell type enhanced, 417.1 nCPM)
- SLC26A5: (cell type enhanced, 71.4 nCPM)
- SLC2A1: (cell type enhanced, 375.5 nCPM)
- SLC46A2: (cell type enhanced, 8.6 nCPM)
- SLC5A7 (solute carrier family 5 member 7): (cell type enhanced, 8.6 nCPM)
- SLITRK6: (cell type enhanced, 82.9 nCPM)
- SNCG: (cell type enhanced, 570.4 nCPM)
- SNX31: (cell type enhanced, 161.2 nCPM)
- SP6: (cell type enhanced, 13.7 nCPM)
- SPIRE2: (cell type enhanced, 131.9 nCPM)
- SPTSSB: (cell type enhanced, 64.4 nCPM)
- SRD5A2: (cell type enhanced, 38.0 nCPM)
- SRGAP3: (cell type enhanced, 690.7 nCPM)
- SRPX2: (cell type enhanced, 165.2 nCPM)
- SSH3: (cell type enhanced, 76.4 nCPM)
- ST6GALNAC2: (cell type enhanced, 59.8 nCPM)
- STEAP1: (cell type enhanced, 43.3 nCPM)
- STYK1: (cell type enhanced, 68.1 nCPM)
- SYT8: (cell type enhanced, 55.8 nCPM)
- SYTL1 (synaptotagmin like 1): (cell type enhanced, 144.0 nCPM)
- SYTL2: (cell type enhanced, 353.6 nCPM)
- TBC1D2 (TBC1 domain family member 2): (cell type enhanced, 113.4 nCPM)
- TBL1Y: (cell type enhanced, 62.0 nCPM)
- TBX3: (cell type enhanced, 229.0 nCPM)
- TBX6: (cell type enhanced, 16.3 nCPM)
- TMC1: (cell type enhanced, 82.4 nCPM)
- TMC7 (transmembrane channel like 7): (cell type enhanced, 156.6 nCPM)
- TMPRSS4: (cell type enhanced, 800.2 nCPM)
- TNFSF10: (cell type enhanced, 437.5 nCPM)
- TNFSF15: (cell type enhanced, 39.7 nCPM)
- TNS4: (cell type enhanced, 161.4 nCPM)
- TOB1: (cell type enhanced, 589.7 nCPM)
- TRIM31: (cell type enhanced, 17.6 nCPM)
- TSPAN1: (cell type enhanced, 514.4 nCPM)
- TSPAN14: (cell type enhanced, 245.5 nCPM)
- UGT1A8: (group enriched, 13.0 nCPM)
- UNC5B: (cell type enhanced, 130.3 nCPM)
- UPK1A (uroplakin 1A): (cell type enhanced, 95.2 nCPM)
- VANGL2: (cell type enhanced, 25.7 nCPM)
- VSIG2: (cell type enhanced, 166.6 nCPM)
- WNT5A: (cell type enhanced, 141.1 nCPM)
- WNT5B: (cell type enhanced, 193.0 nCPM)
- WNT7B: (cell type enhanced, 53.9 nCPM)
- WNT9A: (cell type enhanced, 56.4 nCPM)
- ZBTB7C: (cell type enhanced, 293.4 nCPM)
- ZNF486: (cell type enhanced, 52.5 nCPM)
- ZNF552: (cell type enhanced, 261.7 nCPM)
- ZNF750: (cell type enhanced, 101.6 nCPM)
- ZNF816-ZNF321P: (cell type enhanced, 11.7 nCPM)
- ZNF888: (cell type enhanced, 44.8 nCPM)
- ZSCAN4: (cell type enhanced, 1.2 nCPM)
